GO term: amine-lyase activity
Species: Aspergillus nidulans FGSC A4
Database: Gene Ontology annotations
Description: Catalysis of the release of amines by the cleavage of a carbon-nitrogen bond or the reverse reaction with an amine as a substrate.
Identifier: GO:0016843
Parent terms: is a carbon-nitrogen lyase activity
Child terms with annotated genes: 4-hydroxy-tetrahydrodipicolinate synthase activity (7); pyridoxal 5'-phosphate synthase (glutamine hydrolysing) activity (1)
Aspect: molecular function
Evidence codes: IBA biological aspect of ancestor

Genes annotated directly (1):
- pyroA (pyridoxine biosynthesis protein pyroA): enables, IBA

Further genes annotated to more specific terms (7):
- AN1503
- ANIA_00617 (dihydrodipicolinate synthase family protein)
- ANIA_02728 (dihydrodipicolinate synthase family protein)
- ANIA_02859 (dihydrodipicolinate synthase family protein)
- ANIA_06029 (dihydrodipicolinate synthase family protein)
- ANIA_07929 (dihydrodipicolinate synthase family protein)
- ANIA_10990 (dihydrodipicolinate synthase family protein)
